Transcription factor: AT4G37180
Organism: Arabidopsis thaliana
Source: AGRIS AtRegNet (part 2 of 4)

DAP-seq targets, PMID 27203113, continued:
LCR72, AT3G59170, AT2G17030, AT2G32380, OXS3, PIRL7, AT1G68250, AT1G07485, AT4G11990, AT3G21480, AT5G56960, CCD8, SNF7.2, AG, AT1G45150, AT3G25510, LpxA, POP4, AT4G06511, AT3G24260, AT5G04830, AT4G12700, AT5G42645, AT1G06510, AT1G32730,
TBL21, GDPD3, AT5G50136, TPI, AT2G33620, AT2G44130, AT1G28060, FKBP12, AT5G40040, AT3G58900, AT5G53140, AT3G05070, AT5G19250, AT1G33810, MLP168, AT1G36490, AT1G60410, RAV2, AT1G69526, ABCC5, AT1G55750, UKL5, NCLPP7, AAE18, AT3G61678,
DER2.2, AT1G22290, AT3G60200, AT4G20006, AT1G49100, AT3G24740, DDF1, AT2G20460, AT5G24316, AT5G40316, MED32, EXPA4, AT5G66010, AT4G06608, AT1G45231, AT3G53010, GRV2, RTFL8, AT3G25670, AT5G38580, AT3G52870, AT2G05540, AT1G30690, AT1G16830, AT1G29355,
SPX4, AT4G36640, BXL2, AT1G45207, RGLG4, PUB45, PFI, AT4G00300, AT1G47271, TOPP5, AT1G20550, APK2B, AT3G31810, AT1G69340, AT3G29130, AN3, AT5G44400, PIP1C, AT1G33530, AT2G42660, ARPN, AT3G53640, AT5G57570, AT1G34041, AT4G32270,
XTH14, AT5G22810, AT1G63430, BHLH32, AT1G58110, BFN1, AT1G47820, AT2G16360, AtRZ-1c, AT3G17998, AT3G45790, TBL13, SRO3, CYP79C2, AT5G44150, GAD3, AT4G37895, AT4G14360, PSRP6, OTP80, AGL86, AT1G77530, AT1G02620, RABG3d, AT3G29784,
AT5G32627, GTL1, AT1G25370, PEN2, SERAT2;1, AT5G39980, AT1G63520, AT3G42174, AT3G58250, LFR, AT2G38000, AT1G20657, RTFL12, HBT, UGT71C2, LIP1, AT4G28706, AT4G20840, AMP1, AT1G53430, AT5G64430, NAXT1, PLA2-BETA, AT5G44010, AT1G67910,
bZIP75, sks10, BRL3, AT1G09290, RMF, AT3G25700, AT4G29790, AT3G58090, AT2G14793, AT3G19550, AT3G16510, AT4G04980, AT5G44720, AT2G24110, ARF8, AT4G32920, GYRB3, NCRK, emb1441, AT3G29252, AT2G40400, AT4G16040, AT5G39600, MIR863, AT1G42980,
AT1G05577, AT2G18860, VDD, CRK, AT1G32740, AT2G07590, AT3G49540, AT4G01790, PAE2, AT4G19410, AT5G09443, AT5G35680, AT5G17250, AT3G17020, AT4G35660, AT3G13610, AT1G17500, AT3G45555, AT4G03825, AT5G15995, CIPK13, AT1G67148, AT1G63480, AT3G51280, AT3G61825,
AGP16, AT2G27090, TMO6, AT2G18590, AT5G63060, BEN1, AT1G23520, AT1G27150, TRM9, AT2G13590, BAT1, AT4G29905, AT3G31960, AT4G27880, RPK2, AT3G57062, MAP65-9, AT2G17350, AT5G16030, TRFL9, SHOC1, AT2G39000, AT1G57700, AT5G44350, AT1G02740,
PIP3, AT1G28690, AT5G32605, LHT1, AT5G35160, AT3G28610, SRR1, AT1G43725, AT4G09190, EXPA2, AT5G50940, PSRP3/2, GATA13, TPPH, AT2G19710, MYB86, ACBP4, AT5G14390, KAT2, RPN1B, ADH1, AT4G19220, AT2G37700, CSLA11, AT3G05390,
GXM2, AT3G52730, SPP, AT5G35510, AT1G68340, AT2G06296, HR2, AT2G05090, AT3G18530, AT5G02370, ALN, ZCW7, XPO1A, AT1G02470, AT3G57620, RLP44, AT5G46060, AT3G58550, AT1G71410, AT3G49000, AT1G18850, AT1G35400, AT5G65207, MIR166b, AT1G78840,
AT4G01610, SSL1, AT5G47340, CRF8, AT4G22165, AT2G40120, AT2G34990, AT3G42471, AT3G24680, ZFHD1, AT4G13000, AT1G06650, AT3G05152, AT1G43845, AT4G33770, AT5G25270, MIR827, AT4G32870, AT5G62340, DHS, AT3G48400, AT1G79950, LOG7, AT5G35777, AT5G66440,
AT1G27595, AT4G18110, AT5G24230, RLK902, AT2G13840, AT2G25210, AT1G63295, AT3G03080, HMG, AT1G48950, PEPKR1, SAG29, AT5G61950, PUB19, ABF4, AT3G05700, AT2G31040, SHW1, AT3G01175, AT4G17900, ATCHX8, AT1G65481, HMT3, AT1G16320, AT2G17060,
NHX8, CYP710A2, AT2G09956, AT5G11360, AT5G04120, AT3G22530, NAS1, AT2G05753, AT3G59630, AT4G04315, AT4G01960, AT1G14060, KT1, AT5G60548, AT2G16040, HEB2, AT5G07215, AT1G70180, AT2G42005, ATMRK1, SGR2, AT3G20280, AT2G07120, CALS5, OCT1,
AT5G11090, AT4G14905, CRK20, AT4G20320, PIS1, HB16, AT2G04710, MGP2, AT4G08056, AT5G42420, AT1G26911, AT1G10320, DIM1B, CYP71B26, IMB1, AT4G19110, AT3G02100, AT5G62820, AT5G52272, WOX1, AT1G28590, LPA66, AIB, AT5G07020, MRH1,
AT4G15980, LHCA1, FBA1, AT1G26140, DGK4, AT1G23140, AT1G67035, PRXR1, AT2G06922, AT3G06455, AT2G07360, AT5G43535, AT4G22660, SNRK2.3, AT1G52325, ATL5, AT5G06800, HK1, AT4G22310, AT3G24070, emb1579, SBP2, AT2G22100, AT5G19750, AT1G70740,
CYP705A6, PPa5, AT1G62420, EIF4B2, AT5G47970, AT5G42765, AT1G26990, AT1G66780, AT2G19840, AT4G03030, AT3G03776, AT1G68440, AT5G04480, UMAMIT29, AT5G03640, DFL1, AT5G24200, AT3G20975, AT1G24030, UGP3, AT5G22560, AT1G53110, AT4G38070, AT3G11773, GH3.9,
Fes1A, AT1G11710, AT3G62970, AT5G18650, AT1G30820, AT2G41470, AT2G05518, p24delta5, AT5G01700, BST1, MSS3, NUDT5, BZIP28, AT3G18790, RIP3, AT3G03240, AT1G19410, PME61, SSP4, NET2B, AT1G55550, AT5G66940, AT1G33170, AT5G61120, TCX2,
AT1G04000, FRS7, AT5G21080, AT3G09620, AT1G76510, AT4G22730, AT3G10750, AT1G28240, AT5G38700, AT4G36580, GH9B13, RABH1d, AT2G25565, PS2, AT2G15120, AT5G63690, AT1G26940, AT1G55760, AT5G53570, AT1G42385, AT2G44640, AT2G46308, AT1G73930, AT1G45140, AT2G43160,
AT4G28890, CIPK22, AT2G03860, LCR10, PUB12, AT2G17115, AT3G09980, AT2G36571, AT1G27530, AT4G14470, MYB77, AT1G23110, CNGC9, AT4G00905, AT1G34040, ARP6, LAZ5, AT3G13670, AT3G12940, KAN, CRR3, AT5G64180, AT2G27340, UGT85A3, AT5G06490,
AT2G24250, AT4G08351, AT1G77500, AT1G47606, AT5G05450, TCP12, HMT-1, AT4G34950, EXPA11, AT1G09250, ABCA7, AT5G47740, EMB2753, AT4G37480, AUX1, scpl21, CHX10, AT1G22720, AT1G19210, AT5G13917, ABCB4, AT1G34250, FUT3, PHT1;5, AT5G41590,
AT3G60490, GDC1, AT3G45310, AT2G28810, TRM4, AT2G20330, AT3G46500, MVD1, AT5G25820, AT5G65180, UMAMIT12, AT4G39050, CYP79F1, LTA3, MCM10, AT1G77400, AT5G29602, DXR, AT1G01230, PMH2, AT5G37410, AT1G69252, AT2G34190, DiT2.2, AT1G26330,
AT3G43432, RDR6, WRKY14, sks14, AT3G18282, AT3G27473, AT2G48030, AT2G23860, AT1G30845, AT2G43261, AT5G63930, AT5G54910, UGT73D1, PGSIP1, VAL3, AT1G43120, AT4G26170, SUT2, AT2G42760, AT3G02880, AT5G26610, AT1G28500, AT2G29800, CLV3, AT1G72855,
OXA1L, ARF3, AL1, XTH19, CRK19, AT1G53600, AT5G04020, MSR1, JMJ18, AT2G07550, AIG2, PLC5, bHLH38, AT3G21470, ILR3, AT5G28926, AT3G09100, LACS4, ABCA8, AT3G09340, FRL2, AT1G12000, RNS2, AT5G37760, FAF4,
AT1G20770, AT2G44000, HMA2, WRKY30, AT5G61820, RLP49, AT2G31730, SNI1, AT2G28150, AT4G05581, AT2G13980, ROPGEF2, AT1G22170, AT4G03063, AT1G74750, SBP1, AT1G61670, AT5G63150, SHA, AT1G35970, AT1G23590, AT3G09505, AT5G33253, AT2G19220, FUT13,
AT1G60630, AT5G52055, NAC077, HSFB4, AT2G25120, AT1G29310, AT5G51520, AT2G04610, NF-YC7, AT2G22180, AT3G24180, AT3G51180, AT1G62450, AT1G14090, AT3G28410, AT1G74320, SDP1-LIKE, AT1G74150, AT3G27950, AT5G33624, AT2G10250, AT5G35150, AT1G72900, AT3G27990, AT2G42485,
AT2G05115, ddf2, AT3G61840, AT4G03364, FUC1, AT4G08345, AT1G70380, MSL2, MSRB9, CSN6A, AT1G05990, DPL1, AT5G59055, PCNA1, AT5G16220, AT3G45220, EDR2, AT1G04340, AT1G70550, AT2G10965, AT1G61790, MIRO1, DA1, AT5G01365, AT2G21780,
CIPK25, DiT1, AT1G78480, AT1G27200, AT4G09580, AT1G30455, AT5G25630, AT1G10580, SULTR1;3, AT5G60700, SWEET1, AT5G60140, AT4G36945, ILR2, AT3G16851, RPS15A, AT5G53220, SDG25, AT1G67050, AT2G26190, AT2G28600, AT2G32160, CLC-F, MEE59, AT3G07810,
IBS1, AT3G56270, AT3G10760, ATBCAT-5, IOS1, AT2G33720, AT4G07510, AT5G28937, SOS4, AT3G49520, AT5G47210, emb1187, AT1G43600, QQS, AT3G43832, TRIP-1, ECT2, CRK3, SOT12, AT4G31330, PIN1, AT3G26880, AT3G51730, CLL2, NRPB10,
COI1, AT1G36220, AT1G49790, AT1G73170, AT5G65900, AHP2, UBC35, AT3G26700, EMB2016, CYCP3;2, NUDX23, AT5G53592, AT1G24640, AT5G64680, AT3G22080, AT3G52155, AT1G06500, AT2G12420, AT4G29560, AT3G23420, EMB2766, AT3G29620, DSK2, SPX3, ABIL1,
AT3G42432, ELIP1, AT2G19080, AT4G38030, AT2G19280, AT2G11345, AT2G39640, AT3G26235, ACS11, KCS17, AT5G55320, AT5G35195, MAP70-4, AT4G34330, SYP72, EDS1, AT1G66475, AT5G27650, MYC4, AT1G33180, AT4G37820, TOM3, AT3G50376, AT4G23580, AT3G43110,
CSLD2, AT5G42150, TBL18, AT1G22910, RHA1A, AT1G68820, scpl20, AT5G64220, AT3G05110, AT5G23840, AKINBETA1, AT1G80500, MIOX2, AT1G14460, EIF4A-2, SUVH1, GH9A4, CINV1, AT4G09150, AT2G06110, TTA2, RR5, MIR399c, CYP708A2, AT1G48750,
UPL7, SIP2, RecQl3, AT2G37070, AT1G03390, AT3G24715, TPL, AT5G19500, AT2G37470, AT4G08460, AT5G49860, AT3G51220, SD1-29, PHS2, ENO1, PPR336, AT3G06840, ACR3, NAC102, AT2G35580, AT3G60420, DYT1, AT4G01883, AT4G01870, AT3G33545,
AT4G17140, AT3G57586, TTL2, AT4G07713, AT5G42591, AT2G35760, AT2G10256, AT5G40860, LAX1, AT5G45640, AT1G78550, TBL23, AT4G10613, AT1G53180, RALFL5, HDG12, AT1G31772, AT1G07190, AT5G37690, AT3G57157, AT3G45443, AT5G19950, CYP96A14P, MYB5, PAB7,
ERD9, SGR9, RLP13, AT5G18633, ZAT7, NIP4;2, AT4G38940, AT4G32820, AT2G29020, TFIIB, AT5G66890, AT1G10140, BGLU41, AT5G46580, AT1G36070, ASP3, PIRL3, AT1G28310, ATCSLA09, AT2G40760, AT3G05470, AT1G35830, AT3G42316, AT2G07000, SCL8,
RBL2, AT2G17830, AT3G44450, NARA5, AT1G17160, ERD5, AT2G32850, AT5G49555, QRT2, AT1G43320, AT3G13270, MYB70, AT5G57070, AT5G47860, AT5G05350, AT3G25795, NAI2, BRCC36A, AT1G53200, AT3G48830, SCAR4, AT3G27770, KCO5, AT4G38650, AT5G46915,
AT1G56210, PDX2, AT3G30834, AT5G36296, AT2G10921, UTR1, AT5G28830, AT4G33040, AT3G60410, AT5G40020, ZF14, AT5G41620, AT5G23955, OEP16-1, AT1G23280, GAPC2, WOX4, ERF3, PHT1;4, AT5G50760, AT4G06688, AT2G18340, UEV1D-4, AT3G13150, TIC,
EXO, AT1G29710, AT5G65040, AT4G30150, AT5G24650, TWD1, MTHFR1, PEX11A, AT1G28135, AT5G17600, AT4G19520, AT1G15415, AT3G02790, AT2G12510, ORP2B, AT2G01090, GILP, AT1G09245, AT2G46380, ABCG28, ULP1D, AT3G29630, AT3G01260, AT3G14960, ZFN3,
AT3G21960, AT5G26200, AT3G61300, AT4G09420, AT3G49320, AT5G42450, UGT78D2, AT1G73875, PWD, AT2G27320, HHP4, AT4G27840, CHR4, AT1G69330, AT5G64190, AT3G45851, 5PTASE11, AT3G26935, UREG, TPS1, AT5G36903, AT1G49500, CLV1, AT2G38790, AT1G60900,
AT2G24915, AT3G30415, AT4G18930, AT4G31115, AT4G13400, AT2G42460, DML1, AT2G46520, AT4G03640, AT2G14090, AT3G16840, AT2G42670, AT1G43723, RK3, AT5G45210, XTH32, AT3G05570, AT2G28230, AT4G05310, AT2G33710, MYB87, AT1G07750, AT3G47836, TAS1C, AT4G10750,
AT4G32630, AtIPCS1, AT4G27340, PHOT1, AT1G19420, AAPT2, SMO1-1, ABI1, UMAMIT17, AT4G29240, AT4G30250, FP3, AT2G21030, AT5G51730, MUB2, AT5G48690, EMB3114, APC10, KNAT3, AT4G30350, FCLY, AT2G40925, PNM1, AT5G15140, EMB3108,
ACR8, AT4G04525, AT5G32950, AT1G46192, TCP1, AT1G35320, AT5G05570, AT1G18550, ATKDSA2, AT5G16336, AT1G11330, AT5G03140, CIPK23, BT3, AT4G10050, AT3G11280, AT1G24230, CKB3, AT4G34170, AT1G65090, AT2G43450, AT4G04050, VLN5, AT4G05170, AT1G34080,
GLX2-4, SHM3, AP4.3A, LSU2, AT1G56020, AT5G52940, BEL1, AT2G44280, AT2G27080, AT5G39861, AT1G74220, AT1G63230, RBX1, AT3G49480, AT1G73660, AT5G24370, AT2G13910, AT3G17460, RAD5, AT2G20050, AT4G27290, AT1G56350, AT1G32390, AT4G28703, FBH4,
AT3G18310, CRL, UBP14, AT5G64010, AT1G44840, PROPEP3, SOBIR1, AT1G80550, TRH1, AT3G30730, PRA1.H, AT5G53030, AT2G27630, ATB2, AT3G08680, RR1, AT1G34320, CCD7, CHX17, AT2G25070, AT4G18570, AT2G15500, AT3G55720, AT2G38640, AT1G60230,
AT5G27238, AT2G34140, BG5, AT5G25970, ftsh3, AT1G61970, EMB3103, AT3G03360, AT3G57310, AT1G26460, LPPgamma, AT1G70720, AT5G35610, HVA22F, AT2G06562, RD21B, AT3G59845, AT3G14580, DAW1, AT3G58220, AT4G01505, AT2G28440, AT5G47455, AT1G36570, AT5G10740,
PP2-A14, AT5G14480, AT5G65925, AT1G19750, AT3G57880, XYLT, BCE2, AT1G62050, AT1G06170, AT5G35930, AT3G05430, CDF2, VAP27-1, AT5G50111, AT1G19200, AT2G20280, AT2G19803, AT2G31940, TBL33, UPS5, AT3G18930, AT5G27690, AT1G11360, AT1G16020, AT2G44330,
AT4G16146, AT1G11940, FANCM, AT5G59190, MIR162a, ERO2, DRP3B, AT5G51570, TLP5, NRPD1B, AT1G51610, AT3G59650, AT3G57400, ATSPS4F, AT5G24220, AT2G04930, AT1G51860, HA1, AT4G19160, LYK4, AT1G77855, PGSIP4, AT1G15680, ABCI21, AT1G67120,
AT3G27270, AT5G13770, AT5G01090, ANAC026, AT3G60340, AT4G01210, AT1G04490, AT3G43870, AT1G01450, CTF2A, AT5G10040, MIR858a, AT1G29025, EDA25, AT2G25910, AT4G02325, AT3G25630, PSAT, CYP71B4, AT5G18362, CYCD3;3, AT3G55600, URH1, AT4G15975, AGAL2,
BBX12, AT4G28360, AT5G44040, AT4G07340, VAMP713, ZYP1a, AT5G22210, AT2G01870, DEL2, AT5G44970, GSTF10, FPS2, AT3G15110, MSRB1, ROPGEF7, PUMP1, AT2G19780, AT5G06120, AT1G24580, KNAT6, PMAT2, AT1G69580, HMA5, AT5G35740, GAD,
CRT3, AT5G24810, TFL2, APP1, AT4G13455, AT2G39782, PRD1, AT2G30766, AT4G32290, PAE1, AT3G25719, CYP705A8, ARL2, KCS3, RGLG3, AT1G53100, AT3G58430, AT4G11340, AT2G38160, SRF7, AGP15, PUB39, LYM3, SMP2, MYB34,
UKL2, AT1G36078, TTN5, AT2G01840, AGD13, CRT1a, IKU2, EXPB3, AT4G31570, AT3G13940, AT2G13510, AT1G15060, NGA3, AT3G56870, AT5G04920, AT3G18840, AT2G16050, ATTPS6, MGD2, PLR1, AT1G56345, AT1G63835, AT5G37270, AT2G05770, AT1G18290,
AT1G33480, AT5G32471, CDC48B, COBL7, SAG101, AT1G06900, AT4G19510, AT5G56710, AT1G56230, AT2G18910, ATE2F2, AT3G45673, ICK1, APS2, AT4G20480, TPS2, ENODL11, AT1G68920, AT4G19880, EDA3, TUB9, AT3G13980, AT2G12000, AT1G10588, CYP71A24,
AT1G76920, RBP31, TLP-3, AT3G20490, AT5G04730, AT2G03140, AT4G18425, AT4G10430, CXE16, U49.1, GC4, AT5G21050, AT4G16670, MYB85, EGL3, AT5G11850, AT1G51970, AT4G26190, VHP2;2, AT1G48550, AT4G23885, SDH4, NUDX27, AT1G56680, SRG3,
AT4G11320, AT4G31310, AT3G56320, AT1G75140, CBL3, AT1G22200, AT1G76892, AT1G72460, AT3G12590, AT5G27710, AT2G14045, LECRKA4.2, RMR1, AT3G58320, RGL1, AT3G27330, AT4G07550, AT1G06149, AT4G32440, AT4G31355, AT1G30945, VTC2, ROPGEF4, AT1G30150, AT1G64295,
AT4G37483, GSTL2, SDG40, AT3G08610, PROPEP2, AT5G26749, AT4G36515, CYP709B1, WSD1, ROPGAP3, SNZ, AT5G05840, AT1G22410, BSK8, AT2G11790, AT3G22750, AT3G10460, AT4G12760, AT3G62940, AT4G08050, AGL90, AT5G66817, UBP20, AT5G64400, AT5G08391,
NPH3, AT3G57250, RLP51, AT5G46560, AT3G42434, RDM1, AT4G19950, AT1G43781, AT3G25450, VHA-A1, AT5G40530, AT1G21510, AT3G62620, AT4G16530, AT3G10320, AT3G55050, AT4G17616, IQD1, AT2G01580, AT1G79520, AT3G15420, AAP2, AT4G10500, ABCI18, PLL4,
AT5G42825, AT1G12660, WRKY54, AT4G03380, CAND1, AT3G46387, MLO1, CER7, AT2G13469, AT1G65020, AGL8, AT5G49301, LAC13, AT3G24820, AT5G54580, AT1G54850, HSFA6B, ATBET12, NF-YC9, PTR2, VPS20.2, AT4G36530, AT2G10605, AT3G28490, AT5G57100,
AT5G40645, AT4G04410, AT1G11300, PIP5K9, AT1G43770, HMA4, RALFL34, AT5G38230, AT5G11250, FLA7, AT5G01030, AT1G14500, AT5G55980, AT2G43932, RAD52-2, NEDD1, AT3G45200, PRS2, GRF9, eEF-1Bb1, AT5G24830, AT4G04550, AT1G26100, AT3G56010, AT3G57890,
AT5G32470, AT1G80510, GAUT11, AT3G43330, UCP5, MYB116, AT2G31800, AT5G02385, AT5G35738, AT4G08076, AMT1;2, CMT2, PELPK2, AT4G35200, AT5G06330, ACT8, DHDPS2, AT1G80890, AT1G06990, RBP47C, AT2G45230, AT1G27330, RTNLB3, AT1G55660, AT4G07580,
AT4G07810, IBR3, AT5G62065, AtIPCS3, AT1G20530, AT1G13810, AT3G25200, AT1G79190, AT2G37950, AT4G01810, AT5G28637, PUB15, AT2G11851, ARF4, AT1G12310, AT3G21040, AT4G33910, AT1G25390, XTH28, AT1G47440, CYP709B3, PAC1, AT5G41494, AT2G35859, AT4G36180,
BGLU21, AT3G03620, AT1G80130, AT2G12470, BTI2, UGT84A3, AT5G06830, AT3G20920, AT4G39970, AT1G19835, AT5G51800, UGT76B1, MEE45, NDB1, Fes1B, AT3G21620, AT3G23605, emb1427, AT1G21327, CARB, AT2G33420, AT2G14830, RGLG2, AT3G61610, AT3G58720,
CPK27, AT1G55820, SRO5, LDL2, NAC041, AT2G34100, AT2G17150, KINESIN-13A, AT2G04180, AT1G30050, AT5G45960, AT1G52315, AT2G15100, AT2G43730, AT2G39430, AT3G30885, AT5G61990, AT2G24340, AT4G39060, AT2G47890, AT1G13920, AGL33, AT3G52660, AT4G33620, AT2G11170,
ECT7, PLE, AT5G47690, AT3G02315, AT4G26180, PAD4, AT1G13380, AT3G24780, AT1G76380, NIH, CYP71B8, EMB2730, AT3G19035, VIT1, AT3G42430, AT3G60290, AT5G55640, AT1G55770, LCR16, BCA3, AKR4C10, EXO70H7, ABA3, PLAT3, AT3G28190,
AT5G17360, AT2G02520, AT4G32785, AT2G41360, HHP3, PMEPCRF, AT4G18410, LCR55, G4, ABR1, AT3G49925, AT1G67520, AT4G14500, AT1G28630, THI2.1, AT1G43960, AT1G11690, AT5G04910, GDU2, NFXL1, BR6OX2, AT1G18745, AT4G26230, AT1G64590, AT4G00990,
IAA10, AT5G37070, AT5G55400, AT5G19170, PAB1, AT4G24730, AT1G69710, AT1G64450, AT4G32000, AT4G37235, LIF2, ETO1, AT2G29790, AT5G26020, PERK11, AT5G46630, AT1G78800, TBL5, ALDH3H1, AT2G03500, MYR2, AT2G23200, AT3G12370, AT3G29120, UMAMIT19,
AT5G48510, AT2G28680, AT2G37400, CSLA03, OPT1, AT4G30640, AT4G03873, AT4G11355, AT5G13950, AT1G78420, NAC075, AT1G50659, AT5G59170, AT1G55690, RPL, CLPB2, AT5G60160, SS3, BLH5, AT1G51730, AT1G36270, AT1G23037, MYB104, NFD5, AT1G45243,
LBD7, AT3G42475, AT5G43400, AT3G17340, AT2G24140, CIA2, LBO1, UBQ8, EXLB1, AT1G28640, GSTU26, AT3G39935, AT2G19572, AT1G21380, AT3G46600, AT4G22440, AT2G40240, AT1G68185, AT1G60095, AT1G01800, AT3G15700, GLE1, AT5G35710, RNR2B, AT3G42472,
AT2G26030, AT4G35910, PKp3, CPK31, AT1G28030, SCPL45, AT2G33090, ENODL16, AT2G17050, FBS2, AT4G10060, AT5G64550, AT5G52050, AT5G42070, AT5G65820, GME, AT5G17580, AT3G05170, AT1G15350, AT5G03870, AT5G14500, AT3G10440, SAM1, NDA2, SLD2,
AT4G18670, AT2G17695, AT1G16489, GA20OX3, AT4G37950, AT3G22810, AT3G43442, MIR399d, NRPA2, AT1G13940, LpxD1, ABCI1, AT2G24750, TLP8, FBS3, XXT5, GTE8, AT3G01705, AT4G09950, AT4G25900, AT4G10880, AT3G58980, AT4G33490, AT2G16960, MYB9,
MAKR5, AT3G15640, AT3G52920, ABCI11, NUC-L1, AT2G41670, EMB2771, AT1G08760, KRP2, AT1G52660, AT4G36460, AT4G00590, AT1G03365, GALK, AT4G37180, FAP2, AT3G48770, Phox2, AT3G16230, GLTP1, AT4G03811, CRK33, AT4G10890, AT3G45270, PTP1,
TRP1, SRC2, AT5G53310, AT1G80120, AT2G02780, AT3G17570, AT2G40745, ERF-1, AT5G46890, KOR2, AT2G20780, AT2G23540, GUT2, AT3G54740, AT2G25320, AT5G23490, AT4G11950, BAG3, AT5G58787, AT1G80880, AT5G43040, MYB90, AT4G01650, BGLU36, AT3G30840,
AT2G32645, BPA1, PEN1, OSB3, HEXO3, AT3G15410, AT5G35400, FBL17, AT4G08038, NPC2, AT4G16010, AT1G54460, APC2, AT2G27505, UBP19, AT1G63820, AT3G29152, AT2G33640, SYP31, AT1G32580, AT1G32710, NDR1, AT1G70640, AT5G16300, AT1G78020,
AT4G37445, MYB24, PSD2, AT1G56090, CIP1, EMB2788, AT1G79890, AT4G00500, AT4G04750, EDL2, AT5G02590, SWEET10, AT1G19740, AT5G25050, MYB121, AT4G31010, AT4G26910, NHX3, AT5G37080, AT5G57840, AT4G22820, AT3G53330, AUF1, AT3G16200, AT2G13335,
AT3G23870, AT5G16900, AT3G12410, CYP705A3, Sadhu4-2, AT2G05410, MAPKKK16, AT5G59960, AT1G57540, CER10, ARO3, AT3G30703, AT5G38035, RHA2B, AT3G08670, PDIL2-2, PHYA, AT2G05082, ANK1, PTAC3, AT3G04855, HAC5, AT3G28720, AT3G51700, EMB140,
ARG1, PAH1, AT4G02660, GBF3, AT1G31910, AT5G52882, AT3G01572, AT3G28350, MIR395f, AT3G23370, EMB2107, AT5G13760, AT5G32690, AT3G59680, FAF1, FRB1, AT2G25052, AT5G49370, AT2G36145, TDX, RR20, AT1G63470, AT4G07950, DCL1, CYP71A28,
AT5G57123, AT3G24465, AT5G59840, AT5G24580, AT1G72480, ELF4-L2, AT2G15280, AT2G32140, AT4G36000, AGL80, ERF11, AT5G44410, MTPB1, CDEF1, AT2G07600, SUA, AT3G44005, AT5G28740, AT1G35350, PFD5, YUC6, MIR157c, AT3G61826, TET13, AT3G45540,
AGP20, LOH1, AT3G46160, AT3G19663, XID, AT4G08170, GPAT6, STY17, PNC2, AT4G03965, DSS1(V), OTP85, AT5G48110, AT2G25330, AT3G01310, AT3G43910, GRXC2, AT3G44810, SYP61, AT2G34380, AT4G37175, AT5G23400, NUDT8, CLE5, CML23,
AT1G48740, XRCC2, AT1G06060, AT3G10930, PI4K GAMMA 7, AT4G11790, ETP2, AT4G28440, AT4G14385, TPS12, PSK4, AT1G30473, AT5G11080, AT2G16010, AT5G05130, SCRL16, AT1G51290, ATKRS-1, DEG6, AT1G49990, ABCE2, EPR1, AT3G29755, BI1, AT5G53360,
AT1G72130, AT3G15160, LACS8, AT1G45160, CID5, AT3G20362, AT3G52790, AT2G34357, YAB5, AT2G25255, AT1G56030, AT4G08875, PPI2, UNE7, AT2G34123, AT4G36790, D27, AT3G03580, MIR169e, AT5G12940, AT2G39210, AT5G04670, PIMT1, VPS25, AT5G38460,
AT2G28320, UTR3, AT4G32130, AT3G08650, AT4G18090, ATS1, EDA18, ATERDJ3A, AT5G22730, scpl29, AT3G18860, AT4G20800, AT4G30020, UPL4, AT1G14686, AT1G50110, AT3G13480, FKBP15-1, GATA19, AT4G23120, AT1G35210, CAX7, LARP1c, AT-HSFB2B, AT5G58530,
AT2G19540, GRP4, WRKY18, EIF2 BETA, AT3G55605, LARP1b, AT1G56400, AT1G10310, AT1G30340, AT4G21770, AT5G25530, AT2G20010, AT2G30933, AT5G49960, AT3G20990, NAC062, AT4G30880, AT3G27150, CCL, AT1G34630, ORC3, AT1G72220, IAA11, AT3G63210, AT3G23600,
AT2G01440, AT4G09790, AT3G62430, AT3G58770, AT5G27230, AUG5, DOX1, SIP1;2, AT2G26865, AT1G27270, AT2G15000, AT5G27345, GSTU11, AT3G55677, PPa3, AT5G59350, IAA16, IAA13, AT3G59300, AT3G23930, RIPK, BARD1, AT4G31250, HTA10, LIG1,
AT3G22040, AT5G62910, AT5G37090, NTT, AT4G03200, AT5G18490, AT4G30600, SCRL4, PAP21, DIS2, GSA1, SGP1, AT1G12064, NADK2, AT5G35280, MYB115, MIR399b, AT5G11940, AT5G50780, NIT4, ML1, NAC074, AT4G10070, AT4G03800, AT1G04140,
AT2G25790, CLE1, AFP1, CDC48, AT3G11415, AGO3, AT4G19430, AT3G05165, AT5G59410, BMY3, AT2G11280, KCO6, AT1G44820, AT3G42478, AT4G13968, AT3G20530, BOA, AT1G70782, POK2, AT1G11060, AT3G31051, IAA2, AT3G61810, PAS1, AT2G22905,
AT1G12290, IAA1, AT4G39420, PAP14, AT1G77020, AT1G72180, VAP27-2, AT4G36680, AT1G29000, AT5G61360, AT4G37250, TIL1, RPAC43, REV1, AT3G03550, OPS, PAP17, AT3G25120, CYP5, AT1G48980, AT5G40700, CYL1, AT5G13250, LPA1, CYC1BAT,
AT1G29179, GSTF6, AT5G39471, AT5G11750, AT3G12450, AT1G15757, AT1G35920, AT3G32385, AT1G36406, GLR1.3, AT3G25805, AT4G22290, RBL10, MIR169f, AT1G29470, AT1G72540, AT1G03440, AT1G77525, AT2G03180, AT3G59510, AT4G08200, AT4G25235, AT1G67890, AT1G76480, AT2G43795,
EMB1444, AT1G27900, AT4G12423, AT5G27330, AT2G38070, AT1G07120, PPCK2, NUDT24, PHT4;1, AT3G07940, MEE53, AT5G28545, PMSR3, AT5G10946, ARF13, AT4G17280, AT5G18780, AT1G30300, AT5G18610, GR1, AT1G04910, AT3G24000, MYB74, AT2G35130, AT2G21920,
DMS11, AT4G04392, AT4G04520, AT4G31110, AT5G38590, AT4G35030, AT4G18630, BGAL14, AT1G61200, AT1G42400, AT4G17718, AT2G23945, AT2G01800, AT1G68552, AT4G33710, MIR168a, AT4G01355, XTH21, AT3G28960, AT5G28442, AT3G30122, AT2G45245, NF-YB2, EXPA1, AT1G70250,
AT5G38344, AT1G60890, DMS3, AT4G22250, AT2G13280, AT3G57790, AT5G14210, AT5G07860, AT1G69430, AT1G27890, XIH, AT5G06350, AT5G45220, RSH3, AT1G19480, AT5G58595, AT3G53490, AT2G05050, AT2G18770, AT3G28600, AT5G11660, MYB64, AT1G06100, AT2G36980, AT1G44020,
AT3G44710, CLPB3, AT2G19920, AT3G11745, NAC004, AT4G15700, CSI1, AGO7, AT2G30700, DEK1, AT5G52080, ACA2, AT5G37420, AT3G62140, GHS1, AT1G73980, AT4G26630, CKB1, AT4G01400, AT1G10000, AT3G49725, AT3G59490, TIP, scpl6, AT4G07320,
TSB1, AT5G64735, EMB2296, AT1G59570, UGLYAH, AT3G06090, MED21, ATP5, CYT1, AT1G27660, NRPB6B, AT1G54660, AT4G19800, AT1G55265, AT5G31536, scpl23, AT5G42323, AT2G17190, AT4G00585, AT5G48650, AT5G44730, AT3G09975, AT3G44800, FU, Cand1,
ECA2, AT5G38710, TAAC, AT3G57160, SOL1, DD46, AT2G40350, AT3G30867, CRK5, AT3G07320, RLP42, AT4G27870, AT1G68490, XERICO, AT4G26880, AT2G24020, SYP124, RAPTOR1, AT1G50760, AT2G35050, AT3G49340, MBD10, RGLG1, AT1G09640, AT3G05425,
HEMA1, AT3G01710, AT1G50100, AT1G16760, AT1G72030, AT4G16060, ARR3, MEE44, AT1G35790, BGLU16, ABCG33, AT5G58950, AT5G35240, BGLU24, AT3G43880, Nek7, AT2G18270, AT1G76640, TPS9, AT1G45545, AT2G32500, MAP70-1, RR19, AT3G19055, RL5,
AT5G02990, AT1G70030, AT4G25830, APR2, AT2G21220, AGD5, AT5G24100, MKK6, AT3G50610, AT2G35384, AT1G12930, SBE2.1, AT3G33565, BOB1, AT5G38380, FTSH6, AT1G05510, AT5G65660, AT5G16330, AT1G72170, AT3G19970, AT1G52530, AT4G15075, AT1G51175, GC2,
AT2G11330, AT4G19390, DOT4, AT1G56490, AXR3, ZIF1, AT3G04840, AT2G42730, AT4G18340, AT1G69510, CHC1, AT1G55950, AT1G67623, AT1G55290, AT5G16200, AT1G29630, PYL10, XXT4, RAP2.2, TAO1, SPS1F, OXS2, AT1G75394, ARA4, MAPKKK15,
AT2G26267, ACO3, TUA2, AT5G16070, AT4G16150, MTSSB, NRT2:1, WLIM2a, AT2G10589, AT5G46720, AT3G44940, TUB7, CYP94B1, AT5G02180, AT4G34280, RIN4, REME1, ER, AT4G18596, SUB1, AT4G31070, TON1B, AT3G29260, AT3G28940, AT5G27606,
AT2G33847, AT3G43590, DGL, AT1G35200, HAI2, AT5G41680, AT2G37730, RIE1, AT2G04150, Prx37, TRZ3, AT3G32160, AT2G22370, AT5G46040, AT2G36510, AT1G15280, AT4G21950, AT1G43580, CXE17, AT2G14110, AT5G07980, AT5G11970, AT4G06752, AT5G36290, YAO,
AT1G17230, CDPMEK, AT2G41905, AT4G02870, AT1G35435, AT5G36190, FAB1D, AT3G44790, AT5G60570, AT4G10370, SMAP1, AT4G24231, AT2G05680, AT1G11700, AT4G18692, AT3G10820, NEK3, UBC36, CYP72A9, AT1G30830, AT1G36190, AT1G65270, ACO1, AT3G01800, AT5G64850,
AT4G31680, SQS2, AT3G28315, PP2-A7, AT1G69800, AT3G55390, DELTA-OAT, AT3G09180, PUP7, ABCB21, AT5G18340, AGL38, HWS, AT1G19840, PRN, ATM, AT5G16610, UCC2, AT1G60730, UPL6, AT3G29639, AT4G30540, AT1G14450, AT1G78790, BLH4,
AT3G50590, AT4G07862, GGH1, AT4G08550, AT4G10950, AGL97, AT3G27884, AT4G33830, AT1G24330, AT1G01115, AT3G56275, PRF1, EMB1075, CCR1, GRF4, GolS6, MRLK, AT5G36935, AT3G57950, AT5G63941, AMT2, AT1G13130, CYP96A7, AT1G33709, AT1G43900
